CLOCK
Homo sapiens, miEAA, TransmiR Transcription factors precursor

microRNAs (11):
hsa-mir-10396a, hsa-mir-4648, hsa-mir-591, hsa-mir-4477a, hsa-mir-3648-2, hsa-mir-8089, hsa-mir-8075, hsa-mir-12136, hsa-mir-4737, hsa-mir-6759, hsa-mir-6883
